# leukocyte adhesion deficiency 1

Organism: Mus musculus
Source: Alliance of Genome Resources disease annotations
Evidence codes: IEA electronic annotation; TAS traceable author statement

A leukocyte adhesion deficiency that has material basis in mutation of the ITGB2 gene on chromosome 21q22.3.

Associated genes (3):
- Fermt3 (fermitin family member 3): implicated via orthology, IEA based on FERMT3 (Hsa)
- Itgb2 (integrin beta 2): implicated, TAS (Itgb2<tm1Bay>) PMID:8101543; TAS (Itgb2<tm2Bay>) PMID:9653089 | implicated via orthology, IEA based on ITGB2 (Hsa)
- Itgb2l (integrin beta 2-like): implicated via orthology, IEA based on ITGB2 (Hsa)

Identifier: DOID:0110910
Synonyms: LAD; LAD1; leukocyte adhesion deficiency type 1; leukocyte adhesion deficiency, type I; LFA1 immunodeficiency; lymphocyte function-associated antigen 1 immunodeficiency
Parent terms: is a leukocyte adhesion deficiency
